# contractures, pterygia, and spondylocarpotarsal fusion syndrome

Organism: Xenopus laevis
Source: Alliance of Genome Resources disease annotations
Evidence codes: IEA electronic annotation

A syndrome that is characterized by permanently bent fingers, short stature, rocker-bottom or club feet, joints that are bent in a fixed position, union or webbing of the skin between the fingers, and/or webbing of the neck, inside bend of the elbows, back of the knees and armpits.

Associated genes (3):
- chrng.L (cholinergic receptor, nicotinic gamma L homeolog): implicated via orthology, IEA based on CHRNG (Hsa)
- tpm2.L (tropomyosin 2 L homeolog): implicated via orthology, IEA based on TPM2 (Hsa)
- tpm2.S (tropomyosin 2 S homeolog): implicated via orthology, IEA based on TPM2 (Hsa)

Further genes annotated to more specific terms (2):
myh3.L, myh3.S

Identifier: DOID:0080110
Synonyms: Contractures, Pterygia, and Spondylocarpotarsal Fusion Syndromes; Escobar syndrome; EVMPS; familial pterygium syndrome; multiple pterygium syndrome; multiple pterygium syndrome, Escobar type
Parent terms: is a dysostosis; is a syndrome; is a malignant hyperthermia; is a Skin Abnormalities; is a Contracture; is a Multiple Abnormalities
Child terms with annotated genes: contractures, pterygia, and spondylocarpotarsal fusion syndrome 1A (2); contractures, pterygia, and spondylocarpotarsal fusion syndrome 1B (2)
